Disease: nephrotic syndrome type 24
Species: Caenorhabditis elegans
Database: Alliance of Genome Resources disease annotations
Description: A familial nephrotic syndrome characterized by onset of proteinuria and hypoalbuminemia in early childhood, although onset in the second decade has been reported. that has material basis in homozygous or compound heterozygous mutation in the DAAM2 gene on chromosome 6p21.
Identifier: DOID:0061194
Synonyms: DAAM2-RELATED CONDITION; NPHS24
Parent terms: is a autosomal recessive disease; is a familial nephrotic syndrome
Evidence codes: IEA electronic annotation

Associated genes (1):
- daam-1 (FH2 domain-containing protein): implicated via orthology, IEA based on DAAM2 (Hsa)
